Gene list: CDKL4 IDG kinase ARCHS4 coexpression
Species: Homo sapiens
Database: Enrichr library ARCHS4 IDG Coexp
Set type: genes whose expression correlates most with the named gene across public RNA-seq samples
Resource: http://amp.pharm.mssm.edu/archs4

Genes (299):
AC004980.7, AC010150.1, AC011753.6, AC112229.1, ACSBG2, ACTG1P14, ADAMTS4, ADCY2, ADGRD1, ADGRD2, ADRA1A, AFMID, AGAP12P, AK4P3, AKAP4, ALG5, ANKFN1, ANKRD61, AP000619.5, AP2A2, ARK2C, ARMC3, ASAP2, ASMTL, ATG9B,
ATP5MC2, AXDND1, BABAM2, BEAN1, BPIFA3, BRCC3P1, C10orf62, C16orf78, C16orf82, C22orf39, C3orf22, C6orf163, CABS1, CALR3, CAPN10, CBX8, CCDC136, CCDC196, CCDC30, CCDC39, CCDC54, CCDC74BP1, CCDC91, CCNYL2, CCR2,
CCSER2, CDKN1C, CFAP61, CFAP91, CHD7, CHFR, CICP27, CIMAP1D, COX20, CRISP2, CSGALNACT1, CST13P, CTC-559E9.6, CTD-2206N4.4, CTD-2587H24.1, CYSRT1, DDAH2, DDX19A, DDX50P1, DNAAF1, DNAH10OS, DTX3, DUSP21, EME1, EPB41L1,
EPS15L1, EXD3, FAM149A, FAM153A, FAM177A1, FBXO34, FEZF1, FIMP1, FRRS1, FSCB, FSTL4, GARIN1B, GARIN3, GARIN6, GCC1, GDF11, GIGYF2, GIMAP3P, GLULP5, GNG8, GOLGA6B, GOLGA8F, GOLGA8T, GPC2, GPR150,
GS1-466O4.2, HERC2P5, HERC2P8, HEXIM2, HMGB1P26, HNRNPA1P34, HNRNPA1P58, HRH4, IFT88, IGSF23, IL9R, INHCAP, IQCE, IQUB, ISLR2, KB-1090H4.2, KDM7A, KIAA2012, KIF2B, KLKP1, KRIT1, LDHAP1, LHX2, LIAT1, LRTM3,
MAP1B, MARK4, MCOLN3, MED18, MNMIP1, MORC1, MROH2B, MRPL41, MRPL58, MYO5BP2, NACAD, NANS, NARS2, NBR2, NDUFV3, NEK11, NOS1, NT5C, NT5C2, NXF2B, ODF1, ONECUT1, OR2B6, OXCT2, PCBP4,
PCP2, PDCL2, PEX39, PGK2, PIWIL1, POLR2I, POLRMT, PPP1R1A, PPP1R2C, PPP1R36, PRNT, PRR30, PRSS37, PSMC1P9, PTGES3P3, PTH2, PTPRR, RAB36, RAD21L1, RAD9B, RBBP4P4, RBM20, REEP2, RELCH, RFX5,
RGPD1, RGS22, RHOXF2B, RNF133, RP11-104H15.12, RP11-114G11.3, RP11-123M21.2, RP11-203F10.6, RP11-231P20.6, RP11-249L12.1, RP11-253E3.1, RP11-259P15.1, RP11-295H24.3, RP11-361M10.3, RP11-438P9.1, RP11-44M6.3, RP11-468H14.1, RP11-480I12.9, RP11-486O13.5, RP11-505K9.4, RP11-569D9.5, RP11-601H16.1, RP11-61L23.2, RP11-677M14.6, RP11-715J22.1,
RP11-747H12.7, RP11-80I15.1, RP11-90O23.1, RP3-419C19.3, RP4-545C24.5, RP5-860F19.8, RPL13P, RPL17P43, RPL18P11, RPL23AP78, RPS15P9, RPS24P7, RPS26P4, RSRP1, SACK1B, SAMD14, SAT2, SBK1, SBSPON, SCLY, SDCCAG8, SETP20, SGK3, SH3GL3, SLC13A4,
SLC25A30, SLC6A20, SLC7A5P1, SMCP, SMDT1, SMKR1, SNRNP25, SPATA3, SPATA31C1, SPATA31C2, SPATA45, SPEM1, SPEM2, SPHAR, SPINK9, SPON1, SPZ1, SRRM5, STAT4, STIL, STK16, STK3, SYT15, TBATA, TBC1D25,
TBC1D28, TBC1D3P2, TBK1, TBR1, TCP11, TESK1, TEX44, TMEM191C, TMEM53, TMX2-CTNND1, TPD52L3, TRABD2B, TRAF5, TRAPPC13, TRAPPC2L, TRMT5, TRPC3, TSSK1B, TSSK2, TTC3P1, TTLL10, TTLL2, UBE2R2, UBE2U, UBL7,
UBQLN3, UNC5C, UNCX, UQCR11, UQCRBP1, USP25, VN1R32P, VPS37D, WASH7P, WDR88, WIPI2, WRAP53, YBEY, ZDHHC13, ZFPM1, ZFYVE19, ZNF43, ZNF695, ZNF7, ZNF713, ZNF77, ZNF90P1, ZSCAN1, ZSWIM1
